NFKB1 27076634 ChIP-Seq BEAS2B Human Lung Inflammation (part 1 of 2)
Homo sapiens, Enrichr library ChEA 2022

Study: PMID:27076634
Set type: target genes near binding peaks of a transcription factor in ChIP experiments
Resource: https://maayanlab.cloud/chea3/

Genes (3823):
AADAT, AASDHPPT, AASS, ABCA1, ABCA13, ABCA5, ABCB1, ABCB4, ABCB5, ABCB9, ABCC11, ABCC2, ABCC3, ABCC4, ABCE1, ABCG1, ABCG5, ABHD2, ABHD3, ABI3BP, ABL1, ABLIM1, ABLIM2, ABLIM3, ABR,
ABTB2, ACAD10, ACADM, ACBD6, ACER2, ACER3, ACHE, ACKR3, ACKR4, ACO1, ACOT11, ACOT12, ACP6, ACSL3, ACSL5, ACSS1, ACTBL2, ACTG1, ACTL7B, ACTL8, ACTR10, ACVR1, ACVR1C, ACVR2A, ADA,
ADAM12, ADAM18, ADAMTS1, ADAMTS12, ADAMTS13, ADAMTS15, ADAMTS16, ADAMTS17, ADAMTS2, ADAMTS6, ADAMTS8, ADAMTSL1, ADAMTSL3, ADAP1, ADAR, ADAT2, ADCY1, ADCY2, ADCY3, ADCY5, ADCY8, ADCYAP1, ADD3, ADGB, ADGRB3,
ADGRF1, ADGRF4, ADGRF5, ADGRG1, ADGRG5, ADGRG6, ADGRG7, ADGRL1, ADGRL2, ADGRL3, ADGRL4, ADI1, ADIPOR1, ADK, ADO, ADRA1A, ADRA1B, ADRA2A, ADRA2B, ADTRP, AFF1, AFF3, AGA, AGAP1, AGBL1,
AGBL3, AGBL4, AGGF1, AGK, AGO2, AGPAT4, AGPAT5, AGPS, AGR3, AGTPBP1, AGTRAP, AHCYL1, AHDC1, AHR, AIPL1, AK9, AKAP12, AKAP13, AKAP9, AKR1B1, AKR1C2, ALAS1, ALCAM, ALDH18A1, ALDH1A1,
ALDH1A3, ALDH1L1, ALDH5A1, ALDH8A1, ALDOA, ALG10, ALG10B, ALK, ALKBH3, ALOX15B, ALOX5, ALOX5AP, ALPK2, ALPK3, ALPP, ALX1, AMACR, AMBRA1, AMER3, AMFR, AMIGO2, AMN, AMOTL1, AMOTL2, ANAPC2,
ANAPC5, ANGPT1, ANGPTL3, ANK2, ANK3, ANKDD1A, ANKDD1B, ANKFN1, ANKIB1, ANKRD10, ANKRD11, ANKRD13C, ANKRD17, ANKRD27, ANKRD28, ANKRD30A, ANKRD30BL, ANKRD33B, ANKRD34B, ANKRD40, ANKRD44, ANKRD50, ANKRD52, ANKRD55, ANKRD62,
ANKRD7, ANKS1B, ANO3, ANO4, ANO5, ANO9, ANP32B, ANXA10, ANXA11, ANXA2, ANXA3, ANXA5, ANXA8, AOAH, AP1S3, AP3B1, AP5B1, APBB1IP, APCDD1, APH1B, API5, APLF, APOB, APP, APPBP2,
APTX, AQP4, ARAP2, ARAP3, AREG, AREL1, ARG1, ARHGAP11B, ARHGAP15, ARHGAP20, ARHGAP21, ARHGAP24, ARHGAP28, ARHGAP42, ARHGDIA, ARHGEF11, ARHGEF12, ARHGEF16, ARHGEF26, ARHGEF28, ARHGEF37, ARHGEF38, ARHGEF40, ARHGEF7, ARID1B,
ARID3B, ARID4A, ARID5B, ARK2C, ARL11, ARL14, ARL15, ARL4A, ARL4C, ARL6IP1, ARL6IP6, ARMC6, ARMC9, ARNT2, ARPC1A, ARPC1B, ARPP21, ARRDC2, ARRDC3, ARRDC5, ARSA, ARSG, ARSJ, ARTN, ASAH1,
ASAP1, ASAP2, ASAP3, ASB1, ASB17, ASB18, ASB2, ASB3, ASB7, ASCC1, ASCC3, ASCL2, ASCL4, ASF1A, ASIP, ASS1, ASXL1, ASXL2, ASXL3, ATG101, ATG4D, ATG5, ATG7, ATIC, ATOH8,
ATP11B, ATP13A3, ATP13A5, ATP1A1, ATP1A2, ATP1B1, ATP2A2, ATP2B1, ATP2B2, ATP2B4, ATP2C1, ATP6V0A1, ATP6V0D2, ATP6V1C1, ATP6V1D, ATP6V1G3, ATP6V1H, ATP8B1, ATP8B4, ATPAF1, ATRAID, ATRN, ATRNL1, ATXN1, ATXN2,
ATXN7, ATXN7L3B, AURKB, AUTS2, AVL9, AVPR1A, AXIN2, AZIN1, B3GALNT1, B3GALNT2, B3GALT1, B3GALT2, B3GALT5, B3GAT2, B4GALT1, B4GALT5, BAAT, BACH2, BAHCC1, BAHD1, BAIAP2, BANK1, BARX2, BBC3, BBOX1,
BBS10, BBS12, BBS2, BBX, BCAP29, BCAR1, BCAS1, BCAS3, BCAS4, BCAT2, BCHE, BCKDHB, BCL2, BCL2A1, BCL2L11, BCL2L14, BCL2L2, BCL3, BCL6, BCL9L, BCR, BDH2, BDKRB1, BDKRB2, BDNF,
BDP1, BEND6, BEND7, BEST1, BET1, BHLHE41, BICC1, BID, BIN1, BIN3, BIRC2, BIRC3, BIRC6, BLM, BMP10, BMP2, BMP3, BMP4, BMP5, BMP7, BMPER, BMPR1B, BMS1, BNC1, BNIP2,
BNIP3L, BOD1, BPHL, BRAP, BRD7, BRD8, BRDT, BRINP1, BRINP3, BSCL2, BSDC1, BST1, BTAF1, BTBD3, BTBD9, BTC, BTF3, BTG2, BTN2A1, BUD13, BZW2, C1D, C1QTNF1, C1QTNF2, C2CD5,
C8B, CA10, CA12, CA2, CA4, CA8, CAB39L, CABYR, CACHD1, CACNA1B, CACNA1D, CACNA1E, CACNA2D1, CACNA2D4, CACNB2, CACNG4, CACUL1, CADM1, CADM2, CADPS, CALCB, CALD1, CALML3, CAMK1G, CAMK2B,
CAMK2G, CAMLG, CAMP, CAMTA1, CAPN13, CAPN5, CAPS2, CAPSL, CAPZB, CARD18, CARHSP1, CARTPT, CASP4, CASP8, CASS4, CAST, CATSPERB, CAV1, CBFA2T3, CBFB, CBLB, CBLL1, CBLN1, CBLN4, CBX2,
CBX4, CBX6, CC2D2A, CCAR1, CCBE1, CCDC110, CCDC112, CCDC125, CCDC126, CCDC13, CCDC134, CCDC138, CCDC141, CCDC170, CCDC179, CCDC28B, CCDC3, CCDC38, CCDC40, CCDC57, CCDC62, CCDC66, CCDC68, CCDC69, CCDC80,
CCDC81, CCDC85A, CCDC91, CCDC93, CCL2, CCL20, CCL5, CCL8, CCND2, CCND3, CCNG1, CCNG2, CCNH, CCNI, CCNJL, CCNK, CCNL1, CCNY, CCNYL1, CCR1, CCR3, CCR8, CCSER1, CCT6B, CD109,
CD163L1, CD180, CD1D, CD200, CD28, CD2AP, CD300A, CD34, CD36, CD38, CD44, CD47, CD81, CD82, CD83, CD96, CDC14B, CDC14C, CDC20B, CDC25B, CDC40, CDC42BPA, CDC42EP2, CDC42EP3, CDC42EP4,
CDC42SE1, CDC42SE2, CDC50A, CDC50B, CDCA2, CDCA7L, CDCP1, CDH10, CDH11, CDH12, CDH17, CDH18, CDH2, CDH20, CDH26, CDH3, CDH4, CDH5, CDH6, CDH7, CDH8, CDH9, CDHR2, CDHR3, CDK2AP1,
CDK5RAP2, CDK6, CDK7, CDK8, CDKAL1, CDKN1A, CDKN2C, CDR2, CDRT4, CDYL, CEACAM4, CEACAM5, CEACAM7, CEACAM8, CEBPB, CELF4, CENPC, CENPF, CENPN, CEP112, CEP120, CEP170, CEP57L1, CEP68, CEP70,
CEP78, CERS4, CERS6, CETN3, CETP, CFAP126, CFAP144, CFAP46, CFAP52, CFB, CFHR5, CFLAR, CGGBP1, CHD1, CHD1L, CHD2, CHD6, CHD7, CHIC2, CHL1, CHML, CHMP4B, CHN1, CHRDL2, CHRM2,
CHRM3, CHRM5, CHRNA6, CHRNA7, CHST11, CHST13, CHST3, CHST9, CHSY1, CHSY3, CIART, CIB4, CIDEA, CIRSR, CISD1, CIT, CITED2, CKAP4, CLASP1, CLASRP, CLCA1, CLDN1, CLDN10, CLDN14, CLDN16,
CLDN23, CLEC14A, CLEC16A, CLEC2A, CLEC4E, CLEC9A, CLIC4, CLIC5, CLINT1, CLIP2, CLIP4, CLK3, CLK4, CLMN, CLMP, CLN8, CLNK, CLU, CLVS2, CMC1, CMPK1, CMTM8, CMTR2, CNBD1, CNBD2,
CNGB3, CNKSR3, CNOT4, CNOT6, CNR1, CNRIP1, CNTD1, CNTN3, CNTN5, CNTN6, CNTNAP2, CNTNAP3, CNTNAP3B, CNTNAP5, COA7, COBL, COG3, COG7, COL11A1, COL11A2, COL12A1, COL15A1, COL21A1, COL23A1, COL25A1,
COL4A1, COL4A2, COL4A4, COL5A1, COL5A2, COL6A3, COL7A1, COL8A1, COLEC10, COLEC11, COMMD9, COMP, COMTD1, COPB1, COPS7A, COPS8, COQ5, CORIN, CORO1C, CORO2B, COX18, COX20, COX4I1, COX7B2, CPEB4,
CPED1, CPLX2, CPM, CPNE4, CPNE5, CPNE8, CPO, CPS1, CPXM1, CPXM2, CRADD, CRAT, CRB1, CREB1, CREB3L3, CREB5, CREBBP, CRELD2, CRIM1, CRISP2, CRISPLD2, CRKL, CRNN, CRX, CRY1,
CRYM, CRYZ, CSF1, CSF2, CSMD1, CSMD3, CSNK1A1L, CSNK1D, CSNK1G3, CST1, CST3, CST4, CST5, CST7, CSTB, CTAGE1, CTCF, CTDSPL, CTH, CTHRC1, CTIF, CTNNA2, CTNNA3, CTNNB1, CTNND2,
CTSL, CTSO, CTSS, CTTNBP2NL, CTXN3, CUBN, CUEDC1, CUL3, CUX1, CUX2, CWC15, CWC22, CWC27, CWH43, CXCL1, CXCL10, CXCL12, CXCL13, CXCL6, CXCL8, CXCR1, CXXC4, CXXC5, CYB5D2, CYB5R3,
CYCS, CYLC2, CYP11A1, CYP19A1, CYP1B1, CYP26B1, CYP2C19, CYP3A4, CYSLTR2, CYTH1, CYTH3, CYTH4, CYTIP, CYYR1, DAAM1, DAB1, DAB2, DAB2IP, DACT1, DAD1, DAG1, DAGLB, DAOA, DAPK1, DCAF4L1,
DCAF4L2, DCAF5, DCBLD2, DCC, DCDC2, DCHS2, DCLK1, DCLK2, DCLRE1C, DCN, DCP1A, DCSTAMP, DCT, DCTD, DDAH1, DDC, DDHD1, DDHD2, DDIT4, DDX10, DDX11, DDX18, DDX20, DDX4, DDX55,
DDX6, DDX60L, DEDD2, DEFB112, DEFB128, DEFB129, DEK, DENND1A, DENND2A, DENND4A, DENND5A, DENND5B, DEPTOR, DERL1, DGAT2, DGKB, DGKG, DGKI, DHFR, DHRS12, DHRS3, DHRS4, DHRS4L2, DHRS7B, DHTKD1,
DHX36, DIAPH3, DICER1, DIO2, DIP2C, DIS3, DISP1, DIXDC1, DKK2, DKK3, DLC1, DLG1, DLG2, DLGAP1, DLX1, DLX2, DMXL2, DNAH11, DNAH12, DNAH14, DNAH5, DNAH6, DNAH7, DNAH8, DNAI2,
DNAJB12, DNAJB4, DNAJB5, DNAJB6, DNAJC13, DNAJC21, DNAJC22, DNAJC25, DNAJC27, DNM3, DNMBP, DOC2B, DOCK1, DOCK10, DOCK4, DOCK5, DOCK9, DOK5, DOK6, DPF3, DPP10, DPP4, DPP9, DPT, DPY19L4,
DPYD, DPYS, DRAM1, DRC12, DRC8, DRD1, DRD2, DRD3, DSC3, DSCAML1, DSEL, DSP, DSPP, DST, DTHD1, DTWD2, DTX2, DUSP1, DUSP10, DUSP14, DUSP16, DUSP23, DUSP26, DUSP4, DUSP5,
DUSP6, DUT, DYDC2, DYM, DYNC2H1, DYNLRB2, DYRK1A, DYRK2, DYSF, E2F3, E2F7, E4F1, EBF1, EBF4, EBI3, EBLN1, ECE1, ECHDC1, ECHDC3, ECI2, ECT2, EDAR, EDARADD, EDC3, EDEM1,
EDF1, EDIL3, EDN1, EDN2, EEA1, EEF2KMT, EFCAB11, EFCAB13, EFEMP1, EFHB, EFHC1, EFHD2, EFNA1, EFNA3, EFNA5, EFNB2, EFR3A, EGF, EGFLAM, EGFR, EGLN1, EGLN3, EHD1, EHD2, EHF,
EID1, EIF1B, EIF2AK3, EIF2S2, EIF3C, EIF3H, EIF3L, EIF4E3, EIF4EBP2, EIF4EBP3, EIF4G3, EIF5B, ELAVL2, ELF2, ELF3, ELK3, ELL, ELMO2, ELN, ELOVL6, ELOVL7, EMB, EMC3, EMC4, EMID1,
EML2, EML6, EMP3, EN1, ENKUR, ENOX1, ENPP2, EOMES, EP400, EPB41L1, EPB41L4A, EPB41L4B, EPHA10, EPHA3, EPHA4, EPHA5, EPHA6, EPHA7, EPHB1, EPHB6, EPM2A, EPS15, EPS8, EPS8L2, EPS8L3,
EPSTI1, EQTN, ERAP1, ERC2, ERCC2, ERCC6L2, ERG, ERGIC1, ERICH1, ERLIN1, ERN1, ERRFI1, ERVV-2, ESD, ESM1, ESR1, ESRP2, ESRRB, ESRRG, ESYT3, ETAA1, ETNK1, ETNK2, ETNPPL, ETS1,
ETS2, ETV1, ETV4, ETV6, EVA1A, EVC2, EVPLL, EVX1, EXOC3L4, EXOC4, EXOC6B, EXPH5, EXT1, EXTL2, EYA1, EYA2, EYA4, EYS, EZH2, F2RL1, F3, FAABTP, FABP12, FABP3, FABP5,
FABP6, FAF2, FAM107B, FAM110B, FAM114A1, FAM133B, FAM135B, FAM13A, FAM13B, FAM151B, FAM161A, FAM167A, FAM167B, FAM170A, FAM171B, FAM174A, FAM177A1, FAM177B, FAM178B, FAM184B, FAM193A, FAM193B, FAM20C, FAM216B, FAM222A,
FAM3C, FAM50B, FAM53A, FAM53B, FAM76B, FAM78B, FANK1, FARP2, FARS2, FASLG, FAT1, FAT3, FAT4, FBLN5, FBN1, FBN2, FBXL17, FBXL3, FBXO15, FBXO33, FBXO38, FBXO39, FBXO4, FBXO5, FBXO9,
FBXW7, FBXW8, FCHO2, FCRL5, FEM1B, FEM1C, FER, FER1L6, FEZF1, FGD4, FGF1, FGF12, FGF14, FGF18, FGF3, FGF5, FGF7, FGFBP3, FGFR1, FGFR2, FGG, FGGY, FGL1, FHIT, FHL2,
FHOD3, FIBIN, FIGN, FIGNL2, FILIP1, FILIP1L, FITM2, FJX1, FKBP14, FKBP5, FLI1, FLOT1, FLRT1, FLRT2, FLRT3, FMN2, FN1, FN3K, FNBP1, FNDC3A, FNDC3B, FNDC7, FOSB, FOSL2, FOXA1,
FOXB1, FOXC1, FOXD2, FOXD4, FOXF1, FOXJ3, FOXK1, FOXL1, FOXN2, FOXN4, FOXO1, FOXO3, FOXP1, FPR1, FPR3, FRG1, FRG2B, FRMD1, FRMD3, FRMD4A, FRMD4B, FRMD5, FRMD6, FRS2, FRYL,
FRZB, FSCB, FSCN1, FSHR, FSIP2, FST, FSTL1, FSTL3, FSTL4, FSTL5, FTH1, FTO, FZD5, FZD6, FZD7, FZD8, G3BP1, G3BP2, GAB1, GAB2, GABRB2, GABRG1, GABRG2, GABRP, GADD45A,
GADD45B, GADL1, GALK2, GALNT13, GALNT15, GALNT18, GALNT2, GALNT5, GALNT7, GALNTL6, GALP, GAP43, GAR1, GAS1, GATA3, GATB, GATC, GBE1, GBP1, GBP2, GBX2, GC, GCC1, GCFC2, GDF9,
GDI2, GFI1, GFPT1, GFRA1, GFRA2, GFRAL, GGACT, GGNBP2, GGT5, GGT7, GGTLC1, GHITM, GHSR, GIMAP2, GIMAP6, GIN1, GIPC2, GJA1, GJA10, GJB3, GJC1, GJD4, GKAP1, GKN2, GLCCI1,
GLI1, GLI2, GLI3, GLIPR1L1, GLIS3, GLMN, GLP2R, GLRA1, GLS, GLT1D1, GM2A, GMDS, GMEB2, GMNN, GMPR, GNA11, GNA12, GNA14, GNAL, GNAQ, GNAT3, GNB4, GNG12, GNG2, GNG7,
GNL2, GNPDA2, GOLGA1, GOLGA7, GOLGA7B, GOLGA8F, GORAB, GORASP2, GPBP1, GPC1, GPC6, GPD2, GPHN, GPM6A, GPR12, GPR137C, GPR146, GPR149, GPR151, GPR156, GPR158, GPR160, GPR25, GPR3, GPR37,
GPR37L1, GPR39, GPR45, GPR62, GPR88, GPRC5B, GPRIN3, GPT2, GPX3, GPX4, GPX7, GPX8, GRAP, GRAPL, GRB10, GRB14, GREB1, GRHL2, GRHPR, GRIA1, GRIA2, GRIA4, GRID1, GRID2, GRIK2,
GRIK3, GRIN2A, GRIN2B, GRIP1, GRM2, GRM7, GRXCR1, GSDMD, GSK3B, GSTT2, GSX1, GTF2I, GTF3A, GTPBP2, GUCA1B, GUCA1C, GUCA2A, GUCY1A2, GUCY2D, GULP1, GXYLT1, GYPA, GYPC, HAAO, HACD2,
HACD4, HACE1, HADHB, HAGH, HAO1, HAO2, HAPLN1, HAS2, HAS3, HCAR1, HCAR2, HCG22, HCN1, HCN4, HCRTR2, HDAC7, HDAC9, HDGFL1, HEATR5A, HECW2, HEG1, HELLS, HELZ, HEPHL1, HERC1,
HERC3, HERC6, HERPUD2, HEXB, HEXIM2, HFM1, HGF, HGSNAT, HHAT, HHATL, HHIP, HHLA2, HIBCH, HIF1AN, HINT1, HINT3, HIP1, HIPK2, HIPK3, HIRA, HIVEP1, HIVEP2, HIVEP3, HK2, HLA-A,
HLA-C, HLA-DRB1, HLA-F, HLCS, HLF, HLX, HMCN1, HMGA2, HMGCLL1, HMGCR, HMGCS1, HMGN3, HMGN4, HMGXB4, HMHB1, HMOX1, HNF1B, HNF4G, HNMT, HNRNPC, HNRNPD, HNRNPH1, HNRNPUL1, HORMAD2, HOXA3,
HOXB13, HOXB6, HOXC13, HP1BP3, HPCAL1, HPGD, HPS1, HPS3, HRH1, HRH2, HS3ST1, HS3ST2, HS3ST4, HS3ST5, HSBP1, HSD11B1, HSD17B4, HSD17B6, HSPA12A, HSPB1, HSPB3, HSPH1, HTR1A, HTR1B, HTR1E,
HTR1F, HTR2B, HTR7, HTRA3, HTT, HUS1, HYDIN, ICA1, ICA1L, ICAM1, ICAM4, ICE1, ICE2, IDH1, IDH3A, IER3, IER5, IFFO2, IFI16, IFITM2, IFNA21, IFNAR2, IFNG, IFNGR1, IFNGR2,
IFNW1, IFT57, IGF1, IGF2BP1, IGF2BP2, IGFBP1, IGFBP3, IGFBP7, IGFL1, IGSF21, IKBKE, IKZF2, IL13, IL15, IL17RA, IL17RD, IL17REL, IL18R1, IL1A, IL1B, IL1R2, IL2, IL21, IL23R, IL2RA,
IL32, IL36G, IL4R, IL6R, IL6ST, IL7, IL7R, ILDR1, IMPA2, IMPG1, IMPG2, INHBA, INPP4B, INSC, INSIG2, INSL5, INSM2, INTS2, INTU, IP6K2, IPCEF1, IPO8, IQCB1, IQCF6, IQCJ-SCHIP1,
IQGAP1, IQGAP2, IQSEC1, IQUB, IRAK2, IRAK3, IRF1, IRF2BPL, IRS2, IRX1, IRX2, IRX3, IRX6, ISL1, ITCH, ITFG1, ITGA1, ITGA11, ITGA2, ITGA6, ITGA9, ITGAV, ITGB1BP1, ITGB3BP, ITGB6,
ITGBL1, ITPKA, ITPKB, ITPR1, ITPR2, ITPRIP, JADE1, JAG1, JAK2, JARID2, JAZF1, JPH1, JPH2, JRKL, JUNB, KALRN, KANK4, KANSL2, KANSL3, KAT7, KATNAL1, KATNBL1, KAZN, KBTBD12, KBTBD8,
KCMF1, KCNA1, KCNA4, KCNB1, KCNB2, KCNC1, KCNC2, KCND2, KCNG1, KCNH1, KCNH3, KCNH5, KCNH7, KCNH8, KCNIP2, KCNIP4, KCNJ12, KCNJ15, KCNJ16, KCNJ3, KCNJ6, KCNK1, KCNK10, KCNK13, KCNK2,
KCNMA1, KCNMB1, KCNMB4, KCNN2, KCNQ2, KCNQ5, KCNS1, KCNS2, KCNT1, KCNT2, KCNU1, KCNV1, KCTD1, KCTD12, KCTD16, KCTD19, KCTD3, KCTD8, KDM2A, KDM3B, KDM4C, KDM5A, KHDRBS2, KHDRBS3, KIAA0319,
KIAA0513, KIAA0825, KIAA1217, KIAA1549L, KIAA1755, KIAA2012, KIDINS220, KIF13A, KIF13B, KIF16B, KIF18A, KIF20B, KIF23, KIF25, KIF2A, KIF2B, KIF3C, KIF4B, KIF5B, KIF6, KIN, KIRREL3, KIT, KLF10, KLF11,
KLF12, KLF13, KLF15, KLF2, KLF3, KLF4, KLF5, KLF6, KLF7, KLF9, KLHDC10, KLHDC8B, KLHL23, KLHL26, KLHL27, KLHL29, KLHL31, KLHL5, KLK12, KLRC2, KLRC3, KMT2A, KMT2C, KMT2E, KPNA1,
KPNA7, KPNB1, KRAS, KRR1, KRT25, KRT6A, KRT75, KRT86, KRTAP10-1, KRTAP19-5, KRTAP2-3, KRTAP4-9, KRTAP5-11, KRTAP8-1, KSR2, L1TD1, LACTB, LALBA, LAMA2, LAMA3, LAMB3, LAMC2, LANCL2, LAPTM4A, LAPTM5,
LARP1B, LARP4, LARP4B, LARP6, LAYN, LBH, LCE5A, LCLAT1, LCMT2, LCORL, LDB2, LDHA, LDLRAD3, LDLRAD4, LEAP2, LGALS8, LGALSL, LGR4, LGR6, LGSN, LHFPL2, LHX2, LHX4, LHX8, LIF,
LIFR, LIG4, LIMCH1, LIMD1, LIMK1, LIMK2, LIMS2, LIMS3, LINGO1, LINGO2, LIPC, LIPG, LLGL2, LLPH, LMBR1, LMBRD1, LMCD1, LMO2, LMO3, LMO7, LMX1A, LNPEP, LNX1, LOC100505841, LONRF2,
LPAR1, LPAR3, LPAR6, LPIN1, LPL, LPP, LPXN, LRBA, LRCH1, LRFN5, LRIG1, LRP12, LRP1B, LRP6, LRRC1, LRRC17, LRRC32, LRRC41, LRRC42, LRRC49, LRRC4C, LRRC55, LRRC7, LRRC8D, LRRFIP1,
LRRIQ3, LRRK1, LRRN1, LRRN3, LRRTM3, LRRTM4, LRSAM1, LSAMP, LSM6, LSMEM1, LSS, LTA, LTBP1, LTBP2, LTV1, LURAP1L, LUZP2, LY86, LYN, LYPD1, LYPD6, LYPD6B, LYPLAL1, LYRM9, LYST,
LYVE1, LYZ, LYZL1, LYZL2, LZTS3, MAB21L2, MAB21L3, MACC1, MACROD2, MAD1L1, MAD2L2, MAF, MAFA, MAFB, MAFF, MAGEF1, MAGI2, MAL, MAML2, MAN1A1, MANEA, MANSC4, MAP10, MAP1B, MAP1LC3B2,
MAP2, MAP2K3, MAP2K4, MAP2K6, MAP3K1, MAP3K5, MAP3K7CL, MAP4, MAP4K4, MAPK10, MAPK6, MAPKAP1, MAPKBP1, MAPRE1, MAPRE2, MARCHF10, MARCHF3, MARCHF4, MARCHF6, MARCHF8, MARCKS, MARK1, MARK3, MARVELD1, MAS1,
MAST4, MAT2A, MAT2B, MAVS, MAX, MB, MB21D2, MBNL1, MBNL2, MC3R, MC4R, MCM10, MCTP1, MDFIC, MDGA2, ME1, ME3, MEAF6, MED10, MED13L, MED27, MED30, MED4, MEF2A, MEF2C,
MEGF10, MEGF6, MEIOB, MEIS2, MELK, MEMO1, MEOX2, MET, METTL15, METTL2B, METTL4, MEX3B, MEX3C, MFHAS1, MFSD2A, MGAT1, MGAT4C, MGAT5, MGAT5B, MGLL, MGMT, MGP, MGST2, MIA2, MICAL2,
MICAL3, MICU1, MIS18A, MIS18BP1, MKLN1, MKRN1, MKRN2, MLANA, MLH1, MLIP, MLLT1, MLPH, MLXIP, MLXIPL, MMADHC, MMD, MMD2, MME, MMP12, MMP14, MMP16, MMP2, MMP27, MN1, MNDA
